Organism: Homo sapiens
Source: Harmonizome dataset Klijn et al., Nat. Biotechnol., 2015 Cell Line Gene CNV Profiles
Set type: cell line
Association: gene-cell line associations by copy number variation of gene across cell lines
Measurement: copy number variation by microarray

High copy number (1373):
ZNF98, ZNF729, ZNF90, ZNF93, ZNF506, ZNF253, ZNF682, LINC00663, ZNF486, ZNF676, ZNF257, LINC01233, ZNF730, GOLGA2P9, LOC374890, ZNF492, ZNF99, ZNF728, ZNF91, ZNF724, ZNF208, ZNF43, ZNF737, MIR1270, IPO5P1,
LOC100508781, CTAGE15, TCAF2, LOC154761, CTAGE6, ZNF626, OR2T35, LOC100287160, ZNF429, LINC00664, ZNF85, ZNF100, LOC641367, ZNF493, ZNF738, ZNF714, ZNF430, ZNF708, LOC400682, ZNF816-ZNF321P, ZNF816, ZNF321P, LOC100505851, ZNF726, ZNF254,
HAVCR1P1, ZNF28, ZNF611, ZNF101, AURKC, ZNF543, ZNF460, ZNF805, ZNF14, ZNF431, ZNF702P, ZNF83, ZNF137P, ZNF675, ZNF681, RPSA2, ZNF888, ZNF600, ZNF320, ZNF264, ZNF468, ZNF826P, INPP5J, MIR4764, PVT1,
SMTN, PLA2G3, SLC5A1, LOC100652925, SELENOM, MIR1205, MIR640, GATAD2A, MIR1207, LINC02912, DRG1, EIF4ENIF1, MORC2, RNU6-28P, TUG1, SYN3, PC, MIR3163, TOP6BL, RCE1, LRFN4, SFI1, SLC5A4, MIR3928, C22orf42,
AP1B1P1, RNF185, LIMK2, PIK3IP1, PATZ1, MGC15705, LINC01521, RFPL3, RFPL3S, LOC339666, RFPL2, DEPDC5, PRR14L, MAU2, OSBP2, TSSK6, PITPNB, MIR1206, BPIFC, RTCB, YWHAH, YWHAH-AS1, NDUFA13, MIR3199-1, MIR3199-2,
MIR3200, TTC28-AS1, MORC2-AS1, DUSP18, RHOD, SYT12, PISD, YJEFN3, CILP2, FBXO7, ATP13A1, HSCB, CHEK2, C11orf86, TTC28, KLF1, DNASE2, GCDH, CCDC117, ACY3, TBX10, NIPSNAP1, THOC5, LPAR2, GMIP,
PBX4, NEFH, DOC2GP, NUDT8, MAST1, NF2, MN1, ASCC2, RTBDN, CCDC157, KIAA1656, TBC1D10A, SF3A1, SLC35E4, TIMP3, OLFM2, DHPS, CASTOR1, ALDH3B2, SNORD41, TNPO2, RNF215, LOC648044, FBXW9, RFPL1S,
RFPL1, TRIR, XBP1, MTMR3, TCN2, PES1, RNASEH2A, PRDX2, SEC14L4, SLC44A2, SEC14L6, AP1M2, GAL3ST1, CDKN2D, KRI1, UQCR10, OSM, KREMEN1, LIF, WDR83, WDR83OS, MAN2B1, HORMAD2, ILF3-DT, ZNRF3,
ILF3, SEC14L2, MTFP1, PIN1, ZMAT5, MYO1F, GET3, SDC4P, ATG101, SEC14L3, PRKCSH, ODAD3, AP1B1, NR4A1, TAMALIN, ACVR1B, MIR5684, JUNB, HOOK2, ZNRF3-AS1, MIR3653, SNORD125, CABP7, MIR1238, FBXL12,
MIR1208, UBL5, KDM2A, CACNA1A, LOC646513, BEST2, RASL10A, MIR638, QTRT1, C22orf31, EWSR1, RHBDD3, ACVRL1, PRAM1, ZNF414, GAS2L1, RGL3, EPOR, SWSAP1, RAB3D, TMEM205, CCDC159, PLPPR2, TSPAN16, ELAVL3,
IER2, STX10, HNRNPM, PPAN, PPAN-P2RY11, SNORD105, SNORD105B, P2RY11, EIF3G, SPC24, ADAMTS10, NDUFV1, GALNT6, CELA1, BIN2, ANKRD33, ZNF561-AS1, CNN1, ECSIT, ELOF1, ZNF562, ZNF561, MIR5589, C3P1, DOCK6,
EMID1, ANGPTL8, RDH8, KANK2, POU6F1, COL5A3, DAZAP2, SMAGP, ZNF653, ZNF812P, MRPL4, ZNF791, ZNF490, LOC100505555, SHFL, ANGPTL6, DNMT1, S1PR2, ZNF846, MIR4322, POU5F1B, CASC8, ZNF317, CD320, RPS28,
NDUFA7, OR7G2, OR7G3, OR1M1, OR7G1, SUSD6, MARCHF2, ACP5, MIR1204, SETD3, KANK3, RAB11B, MIR4999, RAB11B-AS1, ANGPTL4, RPL28, LOC100289511, SRSF5, HSPBP1, TMEM150B, BRSK1, PPP6R1, PPP1R12C, LOC100294033, TMEM238,
CCDC85C, DLK1, TMEM190, SPTB, CCDC177, NRXN3, ZNF701, TNNI3, TNNT1, KMT5C, BEGAIN, PLEKHD1, WDR25, IL11, COX6B2, GARIN5B, LOC100507353, CCNK, MIR495, MIR543, SLC25A47, BCL11B, MIR1193, MIR494, MIR1185-2,
MIR1197, MIR379, MIR411, MIR380, MIR323A, MIR758, MIR299, MIR329-2, MIR329-1, OR2Z1, MIR376A2, MIR376A1, MIR376C, MIR376B, MIR300, MIR654, MIR1185-1, MEG3, MIR345, SLC25A29, PRKCG, DNAAF3, MYADM, WARS1, ACTL9,
MIR544A, MIR889, MIR539, MIR381, MIR655, MIR487B, MIR487A, ZNF266, ZNF559, ZNF177, OR7D2, ZNF559-ZNF177, YY1, OR7E24, ZNF699, OR7D4, MIR382, MIR770, TMEM86B, SYT5, PTPRH, PLEKHG3, HSP90AA1, EPS8L1, EPN1,
SLC10A1, ZNF136, ZNF625, ZNF625-ZNF20, ESRRB, NDUFA3, TFPT, LOC100506290, TMED8, DEGS2, ZNF121, WDR20, ZNF20, MIR2392, MEG8, MIR485, MIR134, MIR668, MIR323B, ZNF564, PRPF31, ZNF44, CNOT3, LOC100288160, SNORD112,
MIR337, MIR136, MIR665, MIR493, MIR433, MIR432, MIR431, RTL1, MIR127, LENG8, OR2T27, LENG9, ZNF844, ZNF763, ZNF878, ZNF433, ZNF700, ZNF69, LOC100506358, ZNF558, UBE2S, MBD3L1, VIPAS39, CDC42EP5, AHSA1,
NOXRED1, SAMD15, VASH1, DPF3, ZNF788P, CACNG7, DYNC1H1, GSTZ1, MOK, LRRC74A, LILRA2, ANGEL1, LENG1, ISM2, LILRA1, TTYH1, ZNF628, NAT14, SERPINA2, LINC02914, CHURC1, MIR154, MIR496, MIR377, ZNF426,
RDH13, ZNF560, HNRNPA1P10, UNC79, ZNF627, LAIR2, TMC4, ATG2B, GPX2, ZNF823, ZNF331, ZNF833P, EXOC5, KIR3DX1, POMT2, LOC100130815, ZNF417, NLRP9, AP5M1, SSC5D, ZBTB45, NLRP2, ZNF563, POTEH, LOC100508046,
LOC400879, OR11H1, ZNF814, HHIPL1, UBE2M, TMEM63C, MIR409, MIR410, MIR369, MIR541, MIR412, MIR656, OSCAR, CHMP2A, CDC42BPB, PRIMA1, SNORD114-31, SNORD114-30, SNORD114-20, TRIM28, SNORD114-1, SNORD114-6, SNORD114-5, SNORD114-4, SNORD114-14,
SNORD114-22, SNORD114-23, SNORD114-21, SNORD114-26, SNORD114-27, SNORD114-24, SNORD114-25, SNORD114-28, SNORD114-29, SNORD113-8, SNORD113-9, SNORD113-4, SNORD113-5, SNORD113-6, SNORD113-7, SNORD114-8, SNORD114-9, SNORD114-3, SNORD114-2, SNORD114-7, SNORD114-19, SNORD114-18, SNORD114-13, SNORD114-12, SNORD114-11,
SNORD114-10, SNORD114-17, SNORD114-16, SNORD114-15, BDKRB1, SNORD113-1, SNORD113-3, SNORD113-2, FAM90A27P, VN1R2, VN1R4, BIRC8, ISOC2, ZIM2, ZNF442, ZNF799, ZNF839, ZNF709, LILRB1, DICER1, MIR370, ZNF587, LOC284379, DPRX, CINP,
ZDHHC22, LINC00523, LOC100131691, C14orf132, RAB15, SERPINA12, CYP46A1, ZNF491, ZNF440, ZNF441, ZNF439, ADCK1, NLRP12, SERPINA1, SHISA7, PEG3-AS1, PEG3, TUNAR, TSEN34, ZNF418, MIR1260A, NGB, ALKBH1, SLIRP, ZNF586,
CLMN, SBK2, ZNF677, SNW1, SBK3, MYC, MZF1, ZNF443, CENPBD2P, LILRB4, MEG9, SERPINA3, NLRP7, DICER1-AS1, SERPINA4, GP6, MIR3173, LOC100129345, TARM1, SERPINA9, SERPINA5, TCL1A, ZC3H14, SERPINA13P, TECPR2,
PPP2R1A, SERPINA10, BDKRB2, AMN, CCAT1, FOXN3, RPS9, MIR372, MIR373, MIR371B, MIR371A, MIR1323, MIR498, MIR512-2, MIR512-1, ZNF71, NAA30, ZNF347, SMOC1, DCAF5, SMIM17, VSTM1, PPP2R5C, MIMT1, MBOAT7,
FKBP1AP1, ZNF552, ZNF587B, SERPINA6, CIPC, ZNF616, ZNF225, LOC100133207, SLIRP-OT1, GSKIP, PTPN21, ZNF256, LOC100379224, ZNF284, ZNF223, ZNF224, RFPL4A, ZNF665, C19orf18, ZNF160, TCL1B, SPATA7, MIR519A1, MIR527, MIR522,
MIR516B1, MIR518A2, MIR521-1, MIR520H, MIR516A1, MIR517C, MIR1283-2, MIR518D, TRAF3, MIR519A2, MIR516A2, MIR4309, ATG4D, ZNF766, OTUB2, ZNF415, ANKRD9, FOXN3-AS1, TDP1, ZNF836, CCDC197, ITPK1, MIR520E, MIR520A, MIR520F,
MIR519E, MIR515-1, TCL6, MIR1283-1, MIR519C, MIR515-2, SLC39A9, KCNK10, CACNG8, IRF2BPL, LINC00239, MIR643, HISLA, DDX24, MIR935, CACNG6, EXD2, LINC01550, ZNF835, ZNF606, ZNF776, RFPL4AL1, SPTLC2, BTBD7, ZNF841,
ZNF222, AK7, ZNF845, CHURC1-FNTB, ZNF135, ZNF787, FAM181A-AS1, NLRP13, PAPOLA, ZSCAN1, MIR520C, MIR521-2, MIR519D, MIR526A1, MIR524, MIR517A, MIR518C, MIR516B2, MIR518A1, MIR526A2, MIR517B, MIR518E, MIR520G, MIR520D, MIR523,
MIR525, MIR520B, MIR518B, MIR518F, MIR526B, MIR519B, ERVV-2, DCAF4, ZNF480, ZSCAN18, SLC27A5, SNHG10, NLRP5, GALP, RGS6, ZNF610, ZNF813, ZNF444, GALNT16, ERH, ZNF880, UBR7, ZNF234, ZNF226, ZNF528,
GALC, RAD51B, SCARNA13, LOC100128398, RCOR1, ZNF534, EFCAB11, MIR4506, ZSCAN5B, ASB2, GSC, FAM181A, ITPK1-AS1, ZNF432, KIAA0586, GLRX5, PAPLN, ZNF808, PPP4R4, GPR65, EML5, LOC100506411, ZNF525, SLC8A3, LYSET,
TTC9, ZNF671, ZNF154, COX8C, LOC100506999, NLRP8, IFI27L1, LOC100507277, VRK1, ZNF324, ZNF446, ZNF324B, LOC100128075, MAP3K9, MOAP1, GON7, DIO3OS, ERVV-1, ZNF613, LILRA4, ZNF614, LAIR1, SYNE3, CCDC198, RIN3,
ZNF578, ZNF551, LILRB3, MIR1247, DIO3, GOLGA5, ZNF274, ZNF761, TPM3P9, ZFYVE1, ZNF132, SIPA1L1, ZNF765, ZNF329, IFI27, SERPINA11, CCDC87, ZNF649, TTC8, CTSF, NPAS4, RBM25, PPP2R5E, ZNF544, ZNF577,
LOC100505504, ZNF230, PCNX4, SYNE2, FNTB, MIR4706, PSEN1, IFI27L2, ACTN1, ZNF584, ZNF17, TNFAIP2, PSMC1, ZNF350, EXOC3L4, DHRS7, FPR2, MIR548H1, ZSCAN5A, NRDE2, FUT8-AS1, ZSCAN5DP, CHGA, LOC100506634, ACTN3,
ADAM21P1, KCNK13, DPP3, ZNF542P, ZNF667-AS1, LGMN, USP29, MRPL11, BBS1, PELI3, ZNF667, TIMM9, CCS, ZNF583, ZDHHC24, ZNF615, LILRA5, ZSCAN4, ZNF497, FPR3, ZNF582, RBM14, RTN1, RBM4, RBM14-RBM4,
ZNF548, ZNF582-DT, ZNF155, ZIM3, FPR1, FUT8, LILRA3, ZNF550, FOXN3-AS2, ZNF471, LILRB2, ZNF211, A1BG-AS1, ZNF134, ZNF530, SIX1, LOC100506374, ZNF549, SNORD56B, ANKRD62P1-PARP4P3, TPTEP1, LOC145474, A1BG, EIF2S1, ZNF470,
ZSCAN22, DACT1, COX16, LOC646862, MIR4754, RPS5, ZNF837, ZNF547, TRAPPC2B, PLEK2, ESR2, SYNJ2BP-COX16, CCT8L2, MTHFD1, STON2, RRBP1, NUMB, MIR625, LINC01148, ZNF304, SYNJ2BP, SPTBN2, RBM4B, GPHB5, ZNF749,
TDRD9, LRRC9, CCDC196, LILRB5, ZIK1, MIR4752, ATP5MJ, ZNF416, GPHN, LINC00605, MIR4708, SEL1L, LOC100506700, TEX21P, ERVK3-1, PRKCH, AKAP5, SIX6, FLRT2, MNAT1, SGPP1, LINC03033, GARIN2, ZFP28, PPP1R13B,
ZNF221, TOMM20L, PPP1R13B-DT, PPM1A, ZFYVE21, VN1R1, ZNF772, ZNF419, ZNF773, CDC50B, CALM1, ZBTB25, ZBTB1, ZNF8, PALS1, KIF26A, GTF2A1, RD3L, SIX4, WDR89, PPP1R36, LOC100506321, MAX, ATP6V1D, SNORA28,
HSPA2, POLD4, ARID4A, ASPG, XRCC3, PSMA3, PSMA3-AS1, ADAM20, EIF5, ADAM21, MIR203A, MIR203B, ADAM20P1, ZFYVE26, TRMT5, ZFP36L1, LOC100507468, SLC38A6, RAD9A, TSHR, PPP1CA, SNORA79, DUXA, KLC1, MED6,
HIF1A, LINC00642, KCNH5, HIF1A-AS2, PIGH, RHOJ, LOC100506731, RDH11, PLEKHH1, RDH12, L3HYPDH, GPR135, LOC100506718, VTI1B, ARG2, LOC100130987, STK35, ANKRD13D, SSH3, GRK2, DSTN, CLCF1, SNAPC1, BANF2, C14orf39,
TRMT61A, JKAMP, MGME1, COA8, TMEM229B, CKB, ACTR10, SLC35F4, BAG5, TBC1D10C, MUC16, OVOL2, SERTAD4BP, DAAM1, LDLR, MIR5694, SNX5, SNORD17, CD93, CCDC175, ADAP1, MIR5586, CARNS1, NLRP11, PDYN,
MARK3, PCNX1, CEP128, RPS6KB2, SIRPA, LINC00656, ICAM1, KIF16B, ARMH4, CDS2, PLCB4, PCNA, PCNA-AS1, PTPRCAP, TMEM230, TGM6, SLC23A2, CDC25B, SPEF1, CENPB, NACC1, SYT16, LINC01005, LOC388780, MAVS,
PCSK2, DIO2, CORO1B, ZNF727, DIO2-AS1, TGM3, PANK2, PRND, COX19, LAMP5, LILRA6, MIR3664, MIR103B2, MIR103A2, RASSF2, PRNT, FAM20C, SNRPB, SNORD119, THBD, GPR152, CABP4, MIR1261, SHANK2-AS3, PSMF1,
LINC00658, BFSP1, BTBD3, TMEM74B, CSNK2A1, LRP5, TMEM134, LINC00654, RSPO4, LOC100289473, PTPRA, PCED1A, VPS16, TBC1D20, AP5S1, ADISSP, RNF24, TRMT6, LOC643406, LOC100287166, ZCCHC3, C20orf202, AIP, PITPNM1, CDK2AP2,
NRSN2-AS1, AVP, SOX12, SSTR4, SRXN1, HSPA12B, SLC52A3, NOP56, SIRPG, NRSN2, SCRT2, ALG10, IDH3B, SNORD86, SNORD57, SNORA51, SNORD110, SNORD56, MCM8, ZNF735, TMEM239, FAM110A, ZNF343, LINC00687, CHGB,
ANGPT4, C20orf141, CPXM1, TCF15, PRNP, GPCPD1, GNRH2, C20orf96, RBCK1, JAG1, TRIB3, SIGLEC1, MIR1292, GSTP1, RAD21L1, EBF4, LRRN4, ADAM33, SHLD1, MRPS26, MIR124-2HG, SIRPB1, FLRT3, CRLS1, GFRA4,
GYG2P1, ZNF107, ZNF679, FERMT1, LOC442497, FOXL3-OT1, LOC100131372, SNPH, MIR124-2, PLCB1, LOC641746, CABP2, CYP7B1, TMC2, C11orf24, ZNF680, SIRPB2, GPR146, LOC401463, BHLHE22, PDGFA, YWHAEP1, OXT, FLJ44511, PAK5,
LINC01432, CAPN8, CPT1A, SIRPD, PROKR2, LOC284788, NDUFAF5, BMP2, SEL1L2, RNU105B, DEFB132, TGFB2, TGFB2-AS1, NSFL1C, INTS1, FOXK1, RIN2, CSPP1, SDCBP2, COPS5, SLX4IP, CYP2W1, ARFGEF1, MIR4490, DLGAP4,
ISM1, ZNF736, PPP1R42, FKBP1A-SDCBP2, SYCE2, ESF1, SNHG6, SNORD87, TCF24, LOC402269, PDE7A, PSMG3, MTFR1, HAO1, CHKA, TCIRG1, LINC00251, PSMG3-AS1, TMEM184A, LOC100505515, ISM1-AS1, LOC441239, MIR4283-2, MAFK, TASP1,
LOC100128653, SDCBP2-AS1, LOC100506447, LOC100287834, TMX4, OTOR, DNAJC5B, ZNF273, CPA6, SPTLC3, AAR2, TESMIN, TRIM55, EPB41L1, ARMC1, RRP15, KCNK2, MIR339, MCMDC2, SNAP25, CRH, KMT5B, DEFB129, GAL, TFAMP1,
PPIAL4C, LINC00869, FAM231D, LOC642441, PPP6R3, LOC339593, ALDH3B1, MIR4691, NDUFS8, SNRPB2, ZNF733P, LOC100287704, LINC00967, SNAP25-AS1, RAB5IF, SLA2, TGIF2-RAB5IF, TGIF2, NCSTN, PEA15, LINC00210, FKBP1A, DCAF8, NDRG3, AP5Z1,
LINC01299, CASQ1, NHLH1, PBX1, MYL9, MICALL2, EIF3B, SEPHS1P1, LOC100505718, MKKS, SGK3, UNC93B1, DEFB128, DEFB126, LOC388692, LOC645262, LOC100293748, ZNF117, ZNF138, COPA, C8orf44-SGK3, SUMO1P3, DEFB127, CCT6A3P, FCGR1CP,
LOC401296, UGT2B17, ERV3-1, LOC100287049, PEX19, SULF1, PTTG3P, GHRH, RPN2, MYBL1, VCPIP1, MIR3164, NDUFS2, ADAMTS4, ASL, MEX3A, SDK1, LOC100505795, C8orf44, SEMA4A, MIR4656, SLC25A44, MANBAL

Low copy number (249):
SAMD4B SUPT5H MIR4530 TIMM50 ZFP36 GMFG MED29 PLEKHG2 LRFN1 RPS16 IFNL1 PAF1 SELENOV DLL3 IFNL2 CCNP TTC9B AKT2 MIR641 PRX SERTAD1 SERTAD3 PLD3 BLVRB SHKBP1
HIPK4 IFNL3 SYCN NCCRP1 SPTBN4 C19orf47 LTBP4 MAP3K10 FBL DYRK1B LEUTX EID2 LGALS13 EID2B CLC FCGBP LGALS16 LOC100129935 LGALS14 LGALS17A PSMC4 ZNF780B ZNF780A ZNF546 GRIK5
ATP1A3 ARHGEF1 LOC100132272 MIR4323 GSK3A LOC100505622 MEGF8 CNFN LIPE DEDD2 ZNF574 POU2F2 ZNF526 ERF ERCC2 ACTMAP SNRPA MIA MIA-RAB4B RAB4B-EGLN2 RAB4B EGLN2 COQ8B KLC3 FOSB
CYP2B6 CYP2B7P ITPKC CD79A PPP1R13L MIR330 ERCC1 EML2-AS1 EML2 RTN2 CKM POLR1G GPR4 HNRNPUL1 PPM1N OPA3 VASP NUMBL DMRTC2 RPS19 AXL CYP2G1P LYPD4 CXCL17 CYP2S1
CYP2A6 ERICH4 CEACAM3 CEACAM5 CEACAM6 CEACAM4 CEACAM21 CYP2A7 CYP2A13 CYP2F1 CEACAM1 PCAT19 DMAC2 MAGEA5P FARP1 LOC100533997 PAFAH1B3 PRR19 TMEM145 CIC LOC390937 RABAC1 STK24 LINC00161 GTF3A
MTIF3 RASL11A SNORD102 SNORA27 RPL21 USP12 TEX26 RNU6-63P USPL1 LINC00297 HMGB1 TEX26-AS1 LINC00426 LINC00427 MEDAG N4BP2L1 BRCA2 URAD PDX1 CDX2 STARD13-AS LINC00543 RNU6-53P SLC46A3 POMP
ATP5F1EP2 B3GLCT ZAR1L FRY FLT3 RXFP2 FRY-AS1 EEF1DP3 CSNK1A1L UBL3 MIR5693 N4BP2L2 HSPH1 SERPINE3 LINC00457 MIR621 FOXO1 NRAD1 TPTE2P5 RFC3 MICOS10P1 MIR320D1 MIR4703 COG3 OR7E37P
MIR5006 SMAD9 KL DLEU7 SERTM1 RNU6-69P CCDC169 SUPT20H LHFPL6 DLEU7-AS1 PROSER1 NHLRC3 GTF2F2 ALG5 N4BP2L2-IT2 RFXAP SPART RNU6-71P NUFIP1 SPART-AS1 RNASEH2B RNASEH2B-AS1 LNX2 GPALPP1 CCNA1
EBPL EXOSC8 SUGT1P3 TSC22D1-AS1 KCTD4 STOML3 ARL11 WBP4 MIR3168 KBTBD7 INTS6-AS1 KBTBD6 TPTE2P2 MTRF1 HNRNPA1L2 SUGT1 TPTE2P3 THSD1 ELF1 VPS36 CKAP2 ENOX1 PAN3-AS1 INTS6 KATNAL1
PAN3 ST13P4 DNAJC15 VWA8 NEK5 LOC100506859 NEK3 MRPS31P5 THSD1P1 FREM2 RNU6-56P VWA8-AS1 KPNA3 RNU6-64P RNU6-82P EPSTI1 RCBTB1 PDS5B NAA16 LINC00366 RNU6-57P OLFM4 DGKH FAM216B

Gene set: NCI-H1975
